ANXA6 (Homo sapiens): relations recorded in MSigDB transcription factor motif sets

ANXA6 has its expression controlled by LEF1; MAZ; MYC; MYCN; REPIN1; SRF.